Organism: Mus musculus
Source: Rat Genome Database disease ontology annotations
Evidence codes: IAGP association of genotype and phenotype; ISO sequence orthology

Genes annotated directly (1):
- Bloc1s6 (biogenesis of lysosomal organelles complex-1, subunit 6, pallidin): IAGP from MouseDO; ISO from OMIM; ISO from ClinVar PMID:10610180

Disease: Hermansky-Pudlak syndrome 9
A Hermansky-Pudlak syndrome that has material basis in homozygous mutation in the gene encoding palladin (BLOC1S6) on chromosome 15q21.
Identifier: DOID:0060547
Synonyms: HPS9
Parent terms: is a Hermansky-Pudlak syndrome
